# Tracheal calcification

Organism: Homo sapiens
Source: Human Phenotype Ontology gene annotations

Calcification (abnormal deposits of calcium) in the tracheal tissues.

Genes with this phenotype in their diseases (5):
- MGP (matrix Gla protein): Keutel syndrome (OMIM:245150)
- LBR (lamin B receptor): Greenberg dysplasia (OMIM:215140, 1/1)
- ARSL (arylsulfatase L): Brachytelephalangic chondrodysplasia punctata (ORPHA:79345, occasional)
- EBP (EBP cholestenol delta-isomerase): X-linked chondrodysplasia punctata 2 (OMIM:302960)
- DDR2 (discoidin domain receptor tyrosine kinase 2): spondyloepimetaphyseal dysplasia-short limb-abnormal calcification syndrome (OMIM:271665)

Identifier: HP:0002787
Synonyms: Calcification of the trachea; Tracheal calcifications; Tracheal ectopic calcification
Parent terms: is a Abnormal tracheal morphology; is a Ectopic calcification
